# negative regulation of B cell differentiation

Organism: Bos taurus
Source: Gene Ontology annotations
Aspect: biological process
Evidence codes: IEA electronic annotation

Any process that stops, prevents, or reduces the frequency, rate or extent of B cell differentiation.

Genes annotated directly (1):
- A0AAF6ZDH4: involved in, IEA

Identifier: GO:0045578
Synonyms: down regulation of B cell differentiation; down-regulation of B cell differentiation; downregulation of B cell differentiation; negative regulation of B lymphocyte differentiation; negative regulation of B-cell differentiation; negative regulation of B-lymphocyte differentiation
Parent terms: is a regulation of B cell differentiation; is a negative regulation of lymphocyte differentiation; is a negative regulation of B cell activation
Regulates: negatively regulates B cell differentiation
